Phenotype: ornithinuria
Species: Mus musculus
Database: Mouse Genome Informatics, Mammalian Phenotype annotations of single-gene genotypes
Description: excretion of excessive amounts of ornithine in the urine
Identifier: MP:0020402
Synonyms: increased urine ornithine level
Parent terms: is a aminoaciduria; is a increased ornithine level

Genes whose perturbation gives this phenotype (2):
- Slc3a1 (solute carrier family 3, member 1): Slc3a1<pbl>/Slc3a1<pbl> PMID:12923163; Slc3a1<m1Crl>/Slc3a1<m1Crl> PMID:25048459
- Slc7a9 (solute carrier family 7 (cationic amino acid transporter, y+ system), member 9): Slc7a9<tm1Nune>/Slc7a9<tm1Nune> PMID:12915471; Slc7a9<tm1Nune>/Slc7a9<+> PMID:12915471
